Organism: Caenorhabditis elegans
Source: Alliance of Genome Resources curated wild-type expression

Genes expressed here (1):
- dex-1 (Dendrite extension defective protein 1): (dauer larva Ce, in situ reporter) PMID:30409788; (L2d larva Ce, in situ reporter) PMID:30409788

Further genes annotated to more specific terms (63):
asic-1 atat-2 bas-1 cam-1 cat-1 cat-2 ceh-100 ceh-20 ceh-21 ceh-30 ceh-38 ceh-39 ceh-40 ceh-41 ceh-43 ceh-44 ceh-48 ceh-58 ceh-74 ceh-82 ceh-88 ceh-89 che-3 che-7 daf-7
dat-1 dop-2 dyf-11 efhc-1 egl-36 egl-43 exc-7 exp-1 frpr-7 gpa-14 gpa-18 hlh-13 ida-1 inx-7 lin-41 mapk-15 mir-124 ncr-1 nlg-1 npr-6 ocr-2 octr-1 osm-6 pdf-1 ptr-10
snf-3 srb-16 sri-18 sulp-2 tba-9 tkr-1 trp-4 tsp-17 tyra-3 unc-103 unc-62 unc-9 zfh-2

Structure: anterior deirid sensillum
Identifier: WBbt:0006927
Parent terms: is a deirid sensillum
Child terms with annotated genes: ADEshR (1); ADEshL (1); ADE (61); ADEsoL (2); ADEsoR (2)
